Organism: Homo sapiens
Source: miEAA, miRTarBase mature

microRNAs (36):
- hsa-miR-103a-3p
- hsa-miR-106b-5p
- hsa-miR-107
- hsa-miR-1323
- hsa-miR-144-3p
- hsa-miR-15a-5p
- hsa-miR-15b-5p
- hsa-miR-16-1-3p
- hsa-miR-16-5p
- hsa-miR-17-5p
- hsa-miR-195-5p
- hsa-miR-208a-3p
- hsa-miR-208b-3p
- hsa-miR-20a-5p
- hsa-miR-20b-5p
- hsa-miR-218-5p
- hsa-miR-221-3p
- hsa-miR-222-3p
- hsa-miR-3617-5p
- hsa-miR-4275
- hsa-miR-4302
- hsa-miR-4477a
- hsa-miR-4480
- hsa-miR-4502
- hsa-miR-4519
- hsa-miR-496
- hsa-miR-499a-5p
- hsa-miR-519d-3p
- hsa-miR-548as-3p
- hsa-miR-548o-3p
- hsa-miR-641
- hsa-miR-6499-3p
- hsa-miR-6732-3p
- hsa-miR-7158-5p
- hsa-miR-92a-3p
- hsa-miR-93-5p

microRNA set: PPP6C
